Phenotype: intraflagellar transport variant
Species: Caenorhabditis elegans
Database: WormBase phenotype annotations
Description: Variations in the bidirectional movement of large protein complexes (mediated by motor proteins) along microtubules within a cilium or flagellum, compared to control.
Identifier: WBPhenotype:0000853
Parent terms: is a ciliated neuron physiology variant
Child terms with annotated genes: intraflagellar transport defective (13); intraflagellar transport accelerated (5); intraflagellar transport velocity variant (1)

Genes whose perturbation gives this phenotype (7):
- arl-13 (ADP-ribosylation factor-like protein 13B): (allele) WBPaper00036362
- arl-3 (ADP-ribosylation factor-like protein 3): (allele) WBPaper00036362
- dyf-2 (WD repeat-containing protein dyf-2): (allele) WBPaper00028470
- moag-4 (Modifier of protein aggregation 4): (allele) WBPaper00036362
- tps-2 (Alpha,alpha-trehalose-phosphate synthase;Trehalose-6-phosphate phosphatase C-terminal domain-containing protein): (allele) WBPaper00036362
- unc-104 (Kinesin-like protein unc-104): (allele) WBPaper00038442
- unc-116 (Kinesin heavy chain): (RNAi) WBPaper00044618

Further genes annotated to more specific terms (17):
dlk-1 dyf-13 dyf-18 dyf-5 F20C5.11 H01G02.4 kap-1 klp-11 osm-3 par-1 sql-1 ttll-11 uev-3 unc-18 unc-69 unc-76 wdr-60
